Organism: Homo sapiens
Source: RegNetwork

Targets (1):
- RBP3 (retinol binding protein 3)

Regulator: ZNF239 (zinc finger protein 239)
